Acute leukemia
Homo sapiens, Enrichr library DisGeNET

Set type: genes associated with a disease
Resource: https://www.disgenet.org

Genes (490):
A2ML1, ABCB1, ABCB4, ABCB5, ABCC1, ABCC3, ABCG2, ABL1, ABO, ACTR1A, ADA, ADCYAP1R1, AFDN, AFF1, AFF2, AFF3, AFM, AGFG2, AKAP12, AKT1, ALL1, ANGPT1, ANGPTL1, ANKHD1, ANKRD26,
ANKRD36B, ANPEP, ANXA8, ANXA8L1, AP5M1, APAF1, APOBEC2, APP, ARFRP1, ARHGAP24, ARID5B, ASXL1, ATM, ATN1, AURKB, AVEN, BAALC, BCL11B, BCL2, BCL2L10, BCL6, BCR, BCRP1, BCRP2, BCRP3,
BDNF, BIRC6, BIRC7, BMI1, BP11, BRCA1, BRCA2, C4BPA, CALCA, CALM1, CALM2, CALM3, CASC15, CASP10, CASP5, CBFB, CBL, CCDC28A, CCNA2, CCR7, CD14, CD19, CD1C, CD200, CD22,
CD24, CD33, CD34, CD38, CD3E, CD40LG, CD55, CD59, CD6, CD7, CD79A, CDA, CDH5, CDK9, CDKN2A, CDKN2B, CDKN3, CDX2, CDX4, CEBPA, CEBPE, CEBPZ, CFTR, CHEK1, CLDN5,
CNTNAP1, COX8A, CREB1, CREBBP, CRYZ, CSF1R, CSF2, CSF3, CSF3R, CSN2, CT45A2, CTPS1, CTSG, CUX1, CXCR4, CYP1A1, CYP2B6, CYP2D6, CYP3A4, CYP3A5, CYTH1, DDIT3, DDX6, DHDDS, DHFR,
DLL1, DNMT1, DNMT3A, DOT1L, DPP4, DUSP2, DUSP7, EBF1, EBI3, EHMT2, EIF2AK2, EIF4E, ELL, EPHA7, EPHB2, EPS15, ERCC2, ERG, ETS1, ETS2, ETV6, EVPL, EWSR1, EZH2, FANCB,
FANCD2, FAP, FGFR1, FHIT, FIP1L1, FLI1, FLII, FLT1, FLT3, FOXO4, FOXP3, FUS, FUT4, FZR1, GATA1, GATA2, GGH, GNA15, GSTK1, GSTM1, GSTP1, GSTT1, GTF2A1L, H2AX, H6PD,
HCLS1, HDAC9, HEMGN, HFE, HLA-A, HLA-B, HLA-C, HLA-DPB1, HLA-DRB1, HLX, HMOX1, HNRNPA1, HOXA11, HOXA9, HOXA@, HOXD13, HPGDS, HPRT1, HPSE, HRAS, HRX, HSP90AA1, HSP90AB1, HSPA4, HTC2,
IDH1, IDH2, IFNA1, IFNA13, IFNA2, IFNB1, IGFBP2, IGFBP7, IKBKG, IKZF1, IL16, IL18, IL18R1, IL2, IL23A, IL23R, IL2RB, IL3, IL37, IL3RA, IL4, IL5, IL6, IL7R, INPP5D,
INSR, IRF1, IRF4, ITGA4, JAK1, JAK2, JAK3, KAT6A, KDM4C, KDM5A, KHSRP, KIR2DL1, KIT, KLF6, KMT2A, LAMA1, LDB1, LEF1, LEP, LEPR, LETMD1, LIG4, LINC01193, LITAF, LMO1,
LMO2, LPP, LTF, LYL1, LYN, MAD1L1, MAP2K7, MAP3K19, MAP3K7, MAPK1, MARCKSL1, MCL1, MDK, MDM2, MECOM, MEIS1, MEN1, MGMT, MIR100, MIR150, MIR17HG, MIR196B, MIR221, MIR222, MIR23A,
MIR24-2, MIR27A, MIR34A, MIR638, MIR99A, MLLT1, MLLT10, MLLT11, MLLT6, MME, MMP2, MOS, MPL, MPO, MRPL28, MSH2, MSH3, MTHFR, MTRR, MTTP, MTX1, MXD1, MXI1, MYB, MYC,
MYH11, MYH9, NANOGP1, NBN, NCAM1, NCOA2, NCOR1, NELFE, NEUROD1, NF1, NF2, NFKB1, NGFR, NLRP1, NLRP2, NNAT, NOD2, NOMO1, NOP2, NOTCH1, NPM1, NPY, NQO1, NR0B2, NR2F2,
NR4A1, NRAS, NRP1, NSRP1, NSUN5, NUP98, NXT1, OCLN, OGG1, OPN1LW, OPN1SW, P2RY8, PAFAH1B1, PAG1, PAX5, PBX1, PCBP4, PCM1, PCNA, PDCD2, PDGFRA, PDK1, PDLIM5, PICALM, PIK3CA,
PIK3CB, PIK3CD, PIK3CG, PIM2, PITX2, PKLR, PLA2R1, PML, PNO1, PON1, POU2AF1, PPP1R13L, PRAM1, PRAME, PRF1, PRMT1, PRSS27, PSC, PSIP1, PSMB6, PSMG1, PTBP1, PTEN, PTK2B, PTPN11,
PTPN6, PTPRC, RAB40B, RAD51, RALBP1, RALGAPB, RARA, RARG, RASSF1, RASSF10, RASSF6, RB1, RBM45, RBMS3, RGPD2, RIMS2, RIPK1, RNA28SN5, RTEL1, RUNX1, RUNX1T1, RUNX3, RYK, SCT, SELE,
SETD1A, SETD2, SF3B1, SFRP5, SH3GL1, SIGLEC7, SLC12A3, SLC29A2, SLC3A2, SLCO6A1, SMAD3, SMARCA1, SMARCA5, SNAP91, SOAT1, SOCS1, SOCS2, SORL1, SOX4, SPMAP2, SRPX2, SRRM2, SRSF1, STAT1, STAT3,
STAT5A, STAT5B, STMN1, STYK1, SUB1, SULT1A1, SUZ12, SV2B, TAF15, TAL1, TAOK2, TBC1D9, TBPL1, TCF3, TERF1, TERF2, TESC, TET2, TF, TFR2, TFRC, THPO, THY1, TIMP2, TLR2,
TLR4, TLR9, TLX1, TLX3, TMEM132D, TNF, TNFRSF1A, TNFRSF1B, TNFSF10, TOP2A, TP53, TP53BP2, TP73, TPMT, TRBV20OR9-2, TSC1, TSC2, TSGA10, TWSG1, TYMS, UNC13D, UNG, UQCRFS1, VEGFA, VPREB1,
VTN, WBP1L, WLS, WT1, WT1-AS, XIAP, XRCC1, XRCC4, YWHAE, YY1, ZBTB16, ZFP36L2, ZNF384, ZNF423, ZNF654
